Organism: Arabidopsis thaliana
Source: Gene Ontology annotations
Aspect: molecular function
Evidence codes: IDA direct assay; IEA electronic annotation; IMP mutant phenotype

Genes annotated directly (1):
- CYP89A9 (cytochrome P450, family 87, subfamily A, polypeptide 9): enables, IDA PMID:23723324; IMP PMID:23723324; IEA

GO term: fluorescent chlorophyll catabolite monooxygenase (deformylase) activity
Catalysis of the reaction: O2 + primary fluorescent chlorophyll catabolite + reduced [NADPH--hemoprotein reductase] = formate + 2 H+ + oxidized [NADPH--hemoprotein reductase] + primary fluorescent dioxobilin-type chlorophyll catabolite.
Identifier: GO:0106371
Parent terms: is a oxidoreductase activity, acting on paired donors, with incorporation or reduction of molecular oxygen, NAD(P)H as one donor, and incorporation of one atom of oxygen
